lipid transport
Danio rerio, Gene Ontology annotations

The directed movement of lipids into, out of or within a cell, or between cells, by means of some agent such as a transporter or pore. Lipids are compounds soluble in an organic solvent but not, or sparingly, in an aqueous solvent.

Identifier: GO:0006869
Parent terms: is a transport; part of lipid localization
Child terms with annotated genes: bile acid and bile salt transport (8); fatty acid transport (22); phospholipid transport (74); sterol transport (24); intracellular lipid transport (12); lipid translocation (52); ceramide transport (7); glycolipid transport (1); isoprenoid transport (2); intermembrane lipid transfer (26); lipid import into cell (1); lipid transport across blood-brain barrier (2)
Aspect: biological process
Evidence codes: IBA biological aspect of ancestor; IEA electronic annotation; ISS sequence or structural similarity

Genes annotated directly (1):
- npc1 (Niemann-Pick disease, type C1): acts upstream of or within, ISS PMID:15994372

Genes annotated directly: involved in, IEA (35):
- apoa4b.2 (apolipoprotein A4 b, tandem duplicate 2)
- vtg1 (vitellogenin 1)
- apoa1b (apolipoprotein A1b)
- apoc2 (apolipoprotein C2)
- esyt3 (extended synaptotagmin 3)
- si:ch211-285c6.3 (si:ch211-285c6.3)
- apoltp (apolipoprotein lipid transfer particle homolog)
- vtg8 (vitellogenin 8)
- afp4b (antifreeze protein type IV b)
- vtg5 (vitellogenin 5)
- esyt2a (extended synaptotagmin 2a)
- apoa1a (apolipoprotein A1a)
- si:ch73-122k23.1 (si:ch73-122k23.1)
- apoeb (apolipoprotein Eb)
- apol1 (apolipoprotein L1)
- apoda.1 (apolipoprotein Da, duplicate 1)
- si:ch211-285c6.2 (si:ch211-285c6.2)
- vtg2 (vitellogenin 2)
- apoa4a (apolipoprotein A4 a)
- apobb.2 (apolipoprotein Bb, tandem duplicate 2)
- apoda.2 (apolipoprotein Da, duplicate 2)
- vtg4 (vitellogenin 4)
- si:ch211-217i17.1 (si:ch211-217i17.1)
- esyt1a (extended synaptotagmin 1a)
- apol (apolipoprotein L)
- apobb.1 (apolipoprotein Bb, tandem duplicate 1)
- vtg3 (vitellogenin 3, phosvitinless)
- si:cabz01007807.1 (si:cabz01007807.1)
- esyt1b (extended synaptotagmin 1b)
- si:dkey-192d15.2 (si:dkey-192d15.2)
- apold1b (apolipoprotein L domain containing 1b)
- apoba (apolipoprotein Ba)
- vtg6 (vitellogenin 6)
- apold1a (apolipoprotein L domain containing 1a)
- esyt2b (extended synaptotagmin 2b)

Genes annotated directly: involved in, IBA (6):
abca12 abca3b abca4b abca5 mfsd2b spns2

Further genes annotated to more specific terms (124):
stard4, rbp7a, pla2g3, gltpa, vps13a, gltpd2a, pitpnc1a, atp10b, abca7, abcg4a, relch, ldlra, pla2g12b, soat1, plrdgb, rft1, slco1d1, proca1, osbpl7, atp10a, osbpl10b, atp8b2, osbpl10a, stra6l, tnfaip8l3,
ttpa, nus1, xkr6b, pitpnm2, scarb1, si:cabz01083442.1, triap1, xkr8.2, abcb11b, stard7, si:ch211-71m22.5, cert1a, ano11, atp9a, gltpb, cert1b, si:cabz01068815.1, cptp, mfsd2ab, ano9b, cpt2, abca1a, pitpnb, pla2g1b, pitpnm3,
clptm1l, slco3a1b, osbpl3b, fabp10b, atp8b1, slco3a1a, tmem41b, plscr3a, atp9b, slc10a4, rbp1.1, atp8a1, atp8a2, slc10a1, atp8b5a, slc5a8l, plekhj1, osbpl11, slc66a2, cpt1b, stab2, atp8b3, osbpl6, spx, vps13c,
prelid3a, atg9b, stard3, si:ch211-71m22.3, osbpl3a, xkr6a, abcd4, cideb, plekha8, abcb11a, npc1l1, fabp1a, star, pitpnc1b, stra6, osbpl5, cdc50aa, ano5b, atp10d, slc51a, si:ch73-206p6.1, xkr8.4, fabp1b.1, atp8b4, ano6,
pitpnab, serinc5, abca1b, star2, zgc:162608, npc2.1, abcd1, si:dkey-62k3.6, ano7, gltpd2b, ano5a, si:ch211-71m22.1, atp11c, atp8b5b, mfsd2aa, vmp1, ucp2, si:ch73-170d6.4, atp11a, vps18, fabp1b.2, atp11b, xkr8.1, fabp10a
